Trunk fat-free mass 23129 raw
Homo sapiens, Enrichr library UK Biobank GWAS v1

Set type: genes mapped to variants associated with a trait
Resource: https://www.ukbiobank.ac.uk/tag/gwas/

Genes (916):
BCKDHB, RIN3, TCEAL4, OPRM1, SPIN1, MEF2C, SLC25A20, CETP, TPST1, USP11, FOXF1, OTUD4, MAMSTR, FDX1, RNF32-DT, ITSN2, INS-IGF2, NAA25, SPG7, P2RY10, GIP, AMMECR1, PDCD11, GDNF, ITM2A,
PDE1A, COL9A2, PIP4K2B, FUZ, SENP6, PKHD1, PNMA8A, PRKG1, SPRY1, PLAC1, PBDC1, MPHOSPH6, STC2, PMFBP1, STX1B, PLPP3, NOX4, CXorf66, ANKRD11, KRTAP4-9, GLCCI1, GRID1, NEGR1, CENPW, CAMKMT,
GATB, LMO3, MROH8, INTS7, CHD2, SNX13, DDR1, CWH43, CACNA1D, ARID3B, PLCXD3, TRPS1, PDZRN4, PNKD, CDKN2B, DCUN1D4, CHIC1, NTNG1, TRIM27, CCDC88A, FBN1, H2BC6, RAD54L2, FGF2, WDR70,
TLK2, RFC1, ZBTB7B, PTCH1, WDR35, FNIP1, DOC2A, DAB2, PTP4A2, FAM220A, CAND1, TTC28, PNPLA1, SRC, NXF5, LYPLAL1, PATJ, POU3F4, TTBK2, TSPAN9, CXXC5, FBXW2, ZNF548, RNF212, CDK8,
SMOC1, PRTFDC1, RNF144B, ITCH, BRD2, DCBLD2, ZNF521, CLXN, KCNH2, CDKN3, DOCK9, KY, RALGPS1, OLFM4, DGKH, LINGO2, COX7A2L, FHIT, UNCX, NUP160, AOC1, PRIM1, ODF2L, WNT4, ZBTB26,
NADK, ABHD17C, HABP4, ELF4, RAPGEF2, LYRM1, FANCL, SLCO1A2, WHR1, SLA2, KDM1A, FRMD5, COL14A1, AP3D1, STAU1, SERPINA1, ZNF608, MSMP, SOX5, COL4A6, MEIOC, PTEN, ANO7, WNK1, NCOR2,
LCOR, OBSCN, COLGALT2, HIVEP3, GYPA, POU5F1B, SPTBN2, IL11, CDKN1B, CCDC66, CHSY3, PPARGC1A, CPNE4, TTLL5, ARID4B, NFIL3, DACH2, COX7C, PRKG2, ZEB2, WNT6, RAVER2, TMIGD1, CREB5, STK39,
ZNF560, PPIL6, PAPPA, STEEP1, P4HA2, VPS13C, DIDO1, RORA, LMOD1, GHR, CD34, PDE3A, ZNF462, HINT1, GIPR, WNT7A, KDM2A, PLAG1, AGBL4, HLA-C, ADGRD1, SFXN2, HEMK1, SMARCAD1, ASIP,
ARRDC5, NUP155, LNX2, SLBP, DDX6, MPPED2, TPSAB1, DICER1, ADAM28, ZSWIM6, MC3R, WHRN, HMGA1, SH2B3, TMEM161B, ANO1, TCF20, PRSS16, MYCN, ITGB8, MRPS31, PSMD7, BDNF, DIS3L2, ASXL1,
TENT5A, SLC2A2, BANP, NOSTRIN, MOK, IPO9, SEPTIN14, HUWE1, CMIP, ASXL2, SPIDR, APC, ETV6, ENPP2, DIRC3, ITIH4, ZNF844, LHPP, MCL1, CYTH1, DYM, CIAO3, MAP7D1, PARP12, SMARCA1,
CRIP1, LINC02875, TCF7L2, PCDH7, ZNF507, ZNF503, COL6A1, DIPK2B, KCTD15, CEP192, MICA, ARHGAP21, BCL11B, MFAP2, BHLHE22, SS18, GPC6, AP3B1, CNOT1, DOCK11, RPGRIP1, TCF4, DAGLB, DUSP1, ACOXL,
PHC1, SMOX, ASXL3, GNA12, DNAH14, TMPRSS11E, IL13RA1, MYBPC3, SGCZ, RAD51B, GPR19, ARHGEF40, SH3BGRL, TPBG, LRP1B, ACSL6, RRP36, SLC35D2, CYSLTR1, ARHGAP26, CTIF, YTHDF3, LIN28B, EYA2, PAPPA2,
ARID1B, RAPGEF1, NF1, EIF2AK3, FUBP1, CLIP1, GNAS, THBS2, SUPT3H, INO80, AKAP7, PDE11A, HSPA5, BRWD3, TSNAXIP1, GPRASP3, DPF3, IQCK, FOXK2, IGF2BP1, NEK6, SPRED1, E2F1, ZNF800, HPD,
DMD, BEAN1, YARS1, NIPBL, MAFB, HLA-DQA2, LILRB5, RRH, PCBP1, GCKR, FRS2, NCOA1, BIN1, PCDH9, HEXIM1, E2F7, CHCHD7, CBX1, CCND3, CNOT4, SELENOP, GPC5, GLI2, KIAA1671, CCNB3,
MAP2K6, TBX3, MTMR3, PLCL1, POLG, NFE2L3, C2CD4A, ST3GAL1, BBS9, IGF2, CYP19A1, DLK1, CYP2C19, PARD3, KRTAP4-16, RRAS2, PDXDC1, IL17RC, PACS1, CADPS2, MAML3, RAB5IF, ANGPTL7, CHFR, CTNNAL1,
EFNA5, LAMA2, RASGEF1B, FHIP1A, TMEM160, FBXO4, TET2, MAPK10, LAMA3, DIPK1A, MEI1, SORT1, CARINH, LRRC43, TNKS2, MSX1, SKI, TRIB1, TBX22, BMP6, CSHL1, SLC9A4, YWHAQ, CEP95, NICN1,
GZMK, EFCAB8, DNMT3A, SLC25A37, RIPOR3, FGF13, C1orf54, TTC39A, NUCKS1, TNRC6A, PTPN13, ARHGEF12, SMAD6, CDK6, IFI44L, MAGEE1, SBNO1, WDR26, IGF1R, GCNT4, DLGAP4, GDF5, POLR1H, PORCN, CAMK2N2,
MGA, GFPT2, TSPAN6, DELEC1, CCN3, SLC16A2, TLK1, PTPN14, HLA-DRB1, MEGF9, SMCHD1, KCNK2, ZNF628, MLIP, SNAP47, DDX27, NOC3L, PLEKHA1, BAZ1A, CDC16, GPATCH2, CCDC91, COPG1, SMOC2, CACNA1S,
LMF1, HCRTR2, SBF2, SHROOM4, CTNNB1, CLPTM1, FBXW11, FAF1, KNTC1, ISCA1, COP1, PDIA4, MVK, PGP, PRKD1, C1orf185, SLC38A2, CFAP61, RAB28, LUZP1, RASGRF1, DAP3, VPS41, SMCO3, TMIE,
CIMIP6, C12orf42, CHD9, ARID5B, RELN, VIRMA, CYBRD1, ADO, LTBP1, GOLPH3L, TAT, PITPNM2, PIEZO1, CADPS, ZNF678, PPP3R1, ATRX, PABPN1, TMEM68, EFEMP1, PHC2, MLLT10, AKAP9, ESR2, HDHD5,
DOK7, SREBF2, CNNM2, RPTOR, FTO, JAZF1, GPC4, BCL6, NEXMIF, SKP2, AKR1C1, BBX, YWHAB, SLC12A2, PPL, AXIN2, IRS1, KCNA4, SOX7, KLHL29, FRYL, ZNF423, PITX2, CD164, SF3A3,
XPO4, CTDSPL, QKI, AKAP13, FAT4, LCORL, KCNJ12, ANKRD6, DMP1, HMCES, ZHX2, ACSS2, MAP4K5, FUBP3, TASOR, LTBP2, ZFAT, GRK5, SLC1A7, VAMP5, WASHC3, DLG5, COX6A1, SFRP4, NQO1,
UQCC2, SSBP2, LRFN2, USP7, B4GALNT3, SH2D5, ADAMTS17, KCNB2, SMPD3, SPTY2D1, RAD52, OCEL1, GFRA3, RPS6KA6, SOCS2, IL27, RNF169, SERPINF1, SPRY4, PPM1B, TACC3, L3MBTL3, CFAP299, SPAG6, GSDMC,
TMEM107, METTL15, KLF7, EXOSC9, MOV10L1, C17orf67, SLC44A2, SATB2, CEP120, CGGBP1, BMPR2, ARHGEF26, AACS, SART1, BABAM2, KLRG1, MMP16, IST1, MRTFB, FST, MLXIPL, CDC25A, SPI1, LETM2, RPL6,
PRKCA, FGF16, STXBP6, NAV1, ZC3H4, PEX2, INO80C, SLIT3, KCNN2, SLC6A4, HMGA2, VGLL4, PAM, BCL2L2, CITED2, BNIP3L, ABHD15, PA2G4, ARL15, ALKAL2, IGF2BP3, FNDC3B, HSD17B12, IL1RN, PLEC,
HPCAL1, ANAPC13, UPK3B, KAT2B, SPATS2L, SEC16B, PPP6R3, GJC3, RPF1, IGFBP4, FAM120B, CAPZB, SLC22A3, MKX, ABCB7, KCNJ15, SPC25, RSPO3, SLC22A4, EZH2, MAPRE3, KIF1B, ARRDC2, ITPK1, CASK,
RXRA, TMEM263, IPO7, SCAND1, SIX1, PTBP2, DNAJB4, CDC42EP3, MSRB3, RALGAPA1, ZDHHC15, AOPEP, CBFA2T2, ILF3, BPNT2, SLC30A10, ZFP64, MYT1L, HIBADH, GMDS, FGD5, SLC25A16, TIMP3, AUTS2, FBXW8,
SLC38A9, GPR26, SLC16A9, RARB, PCSK2, TNRC6B, CALCR, DOCK3, AP1S1, BLK, GIGYF2, HEY2, CACUL1, KIF1A, CNBD2, FGF18, TMEM178B, PML, CSTF2T, EDNRB, IGF1, SH3GL1, LIN28A, TMEM18, HP1BP3,
CTBP2, SP3, ZKSCAN8, MED13L, LRRC36, PKD1, PRPS1L1, MLXIP, FGFRL1, ZBTB20, MED9, ZBED6, BICD2, TBX18, SEMA3F, SNX11, ADGRG6, MSI2, TAB1, LAMC1, ZIC3, HOXD12, FBLN2, SRPX, OR12D2,
IER3, PDIK1L, TSPYL6, XRN2, PMF1-BGLAP, PPARD, SLF2, GPC3, TENT4A, GNPDA2, ITIH3, RAP2C, DOCK5, CDK20, KCNE4, ASCC3, CHURC1-FNTB, TFAP2B, IGFBP5, BMP2, CLASP2, SLC39A11, NFATC4, DOT1L, IGF2BP2,
MC4R, ADM, AS3MT, PCSK5, CRY1, NPR3, CPS1, ZCCHC24, TLCD3B, MARK3, TARS1, AAK1, CHSY1, SLC22A2, SRM, PHKA1, DDIT4L, AKAP12, SCN4A, AIFM1, MSTO1, PELI3, ATF5, ATAD5, TULP4,
GRB2, INVS, PARD3B, CCND2, BBS7, MRPL43, KCNJ2, ID4, NEDD1, DLC1, ECE1, CENPO, ZBTB7C, ANAPC10, PITRM1, DLEU7, GRM4, NUCLEOLIN, MACF1, DDC, CCNE1, COQ10B, LHX3, ACBD4, HDAC9,
GNGT1, GPR139, KCNH7, SYT10, PITX1, ZNF322, MAP2K7, OTX1, SURF6, C15orf61, SLC39A5, CABLES1, HLA-DRA, MAP2K5, WNT5A, CARMIL1, HHIP, TIAM2, REST, PAH, CADM2, BNC2, FAIM2, KBTBD2, SLC12A4,
PPP1CC, EP400P1, SLC7A1, FAM9B, FNDC3A, TSEN15, ZNF346, MST1R, FIP1L1, IL12RB1, BOK, PTPDC1, NEDD4, AK5, SLC44A4, NFIC, LMO1, GOLGA3, A3GALT2, SLC35E2A, ZNF638, ADAMTS10, FOXO3, KDM3B, PSD4,
OTOL1, PCDH17, NRK, ACVR2B, ERGIC2, THRAP3, TP53, SNUPN, GALR1, VCAN, EPAS1, PCTP, MBNL1, CAMTA1, RYBP, KIAA1614, ADCY9, SDIM1, CCND1, ZNF169, ACAN, SCMH1, ADAMTS19, KLHL25, EXOSC5,
LINC02912, ZCCHC13, NRXN3, METTL21A, CBX8, DNMT1, BAIAP2, GRP, TRIM39, FBXO27, IDUA, SCGN, PIK3R1, POC5, ACTR1A, RPS6KA5, ELAVL2, SPAG17, ARHGAP24, ESR1, CELF4, TGFB2, BAMBI, C14orf39, KCNQ1,
MDFIC, PHC3, DNM3, SNU13, PARK7, CASZ1, ILRUN, PRR13, ZBTB38, CUL3, FILIP1, TRIM13, INSR, RBL1, UBN1, PCSK1
